Organism: Homo sapiens
Source: singleCellBase
Tissue: NA

Markers, PMID 31348891 (37):
BANK1, BLK, CD19, CD22, CD74, CD79A, CNR2, CR2, CTA-250D10.23, CXCR5, FCER2, FCRL1, FCRL3, FCRL4, FCRLA, HLA-DPB1, HLA-DRA, IGHD, IGHE, LARGE2, MS4A1, PAX5, RP11-297B17.3, RP11-693J15.5, RP5-887A10.1,
RPL, RPL13A, RPL21, RPL32, RPS27, RPS6, SAILR, SELL, TCL1A, TLR10, TNFRSF13C, VPREB3

Cell type: Follicle cells, NA
Papers: Intra-and Inter-cellular Rewiring of Human Colon during Uicerative Colitis
